TRIB3 (tribbles pseudokinase 3)
Homo sapiens, KEA3, PhosphoNetworks.rawKSI library

Content: substrates found on protein microarrays (PhosphoNetworks)

Substrates (84):
ABI2 ADAR ANKRD1 ANKS1A ARHGAP20 ASAP3 ATF6 AURKC BCKDHA BCL3 BFAR BMX CAMKK1 CCM2 CERK CHEK2 CHGB COPS6 CSRP3 CTTN DDX4 DDX46 DHX29 DNAJB2 DSE
EP400 ETS1 ETV7 FAM193B FBP1 FOXN3 GINS2 GPBP1L1 HIRIP3 HMGN3 HPCA LDOC1 LUZP1 MAGEA9 MBNL3 MED7 MITF MLX MSANTD2 MYRF NANOS1 NEUROD1 NFATC4 NMI NOC2L
NUP133 OTUD7B PBX2 PLCD4 POP7 PPP2R1B PRKACB PRKCD RBM46 RET RIPK3 RPP14 RUNX1T1 SFMBT1 SLC4A1AP SMARCC2 TRIM26 TRIP10 TRMT11 TSNAX UBXN1 UHMK1 VAMP3 WDR45B ZAP70
ZBTB18 ZBTB44 ZDHHC11 ZHX1 ZNF319 ZNF414 ZNF502 ZNF692 ZYX
